Organism: Rattus norvegicus
Source: Reactome, Enrichment Map gene sets
Note: members projected from human orthologs

Genes (11):
Rad23b, Ubb, Ubbl1, Atxn3, Ubc, Josd2, Vcp, Prkn, Josd1, Rad23a, Rps27a

Pathway: Josephin domain DUBs
Identifier: R-RNO-5689877.1
